Artibeus cinereus: curated Gene Ontology annotations
Source: UniProt-GOA
Evidence codes: ISS sequence or structural similarity

mitochondrial inner membrane (cellular component, GO:0005743)
- MT-CYB (Cytochrome b): located in, ISS
